Medial Excitatory Neuron 2, spinal cord
Homo sapiens, Human Reference Atlas ASCT+B tables

Located in: lumbar spinal cord lateral horn
Organ: spinal cord
References: https://doi.org/10.1016/j.neuron.2023.01.007

Gene markers (3):
SATB2, TAC3, NFIX
